Disease: Abnormality of the nasopharynx
Species: Homo sapiens
Database: DisGeNET, all sources
UMLS: C4025750
Class: Anatomical Abnormality

Score 0.1 to 0.3 (10):
FGFR1, FGFR2, GJA1, MID1, TP63, MATR3, MED12, SETBP1, ANKH, SALL4
